# decreased brain size

Organism: Mus musculus
Source: Mouse Genome Informatics, Mammalian Phenotype annotations of single-gene genotypes

smaller appearance of the brain

Genes whose perturbation gives this phenotype (176):
- Mapk8ip3: Mapk8ip3<tm1Rjd>/Mapk8ip3<tm1Rjd> PMID:12897243
- Mecp2: Mecp2<tm1.1Jae>/Y PMID:11242118
- Ankfy1: Ankfy1<Gt(RRE069)Byg>/Ankfy1<+> PMID:28588446
- Ptprs: Ptprs<tm1Mtr>/Ptprs<tm1Mtr> PMID:10080191
- Ubqln4: Ubqln4<em1(IMPC)Mbp>/Ubqln4<em1(IMPC)Mbp>
- Mir124a-1: A930011O12Rik/Mir124a-1<tm1Tfur>/A930011O12Rik/Mir124a-1<tm1Tfur> PMID:21857657
- Gnb1: Gnb1<Gt(prvSStrap)4B8Yiw>/Gnb1<Gt(prvSStrap)4B8Yiw> PMID:20186915
- Ptpn9: Ptpn9<tm1Dny>/Ptpn9<tm1Dny> PMID:16330817
- Htra2: Htra2<tm1Jdo>/Htra2<tm1Jdo> PMID:15509788
- Xpnpep1: Xpnpep1<Gt(S22-1B1)Sor>/Xpnpep1<Gt(S22-1B1)Sor> PMID:23131567
- Wasf1 (WASP family, member 1): Wasf1<Gt(VICTR37)1Kwak>/Wasf1<Gt(VICTR37)1Kwak> PMID:12716942
- Pex2: Pex2<tm1Plf>/Pex2<tm1Plf> PMID:12746876
- Cd36: Cd36<em1(IMPC)Mbp>/Cd36<em1(IMPC)Mbp>
- Otp: Otp<tm1Tlu>/Otp<tm1Tlu> PMID:11071765
- Kif4: Kif4<em1Noh>/Y PMID:36482480
- Sptb: Sptb<ja>/Sptb<ja> PMID:9373273
- Ahi1: Ahi1<tm1Jgg>/Ahi1<tm1Jgg> PMID:21623382
- Hectd3: Hectd3<tm1(NCOM)Cmhd>/Hectd3<tm1(NCOM)Cmhd>
- Asns: Asns<tm1a(EUCOMM)Wtsi>/Asns<tm1a(EUCOMM)Wtsi> PMID:24139043
- Tomm7: Tomm7<em1Yihc>/Tomm7<em1Yihc> PMID:30354240
- Foxp2 (forkhead box P2): Foxp2<tm1Momo>/Foxp2<tm1Momo> PMID:18287060
- Dync1h1: Dync1h1<tm1.1Ics>/Dync1h1<+> PMID:36933672
- Camsap3: Camsap3<tm1.1Ltm>/Camsap3<tm1.1Ltm> PMID:30190432
- Frs2: Frs2<tm1Schl>/Frs2<tm1Schl> PMID:16239343
- Pthlh: Pthlh<tm2Ack>/Pthlh<tm2Ack> PMID:19091948
- Bloc1s2: Bloc1s2<tm1Wli>/Bloc1s2<tm1Wli> PMID:27719760
- Dhcr7: Dhcr7<tm1Fdp>/Dhcr7<tm1Fdp> PMID:11230174; Dhcr7<tm1Fdp>/Dhcr7<tm2Fdp> PMID:16446309
- Npc1: Npc1<m1N>/Npc1<m1N> PMID:21303697
- Selenot: Selenot<em1(IMPC)Mbp>/Selenot<em1(IMPC)Mbp>
- Cdk13: Cdk13<tm1a(EUCOMM)Hmgu>/Cdk13<tm1a(EUCOMM)Hmgu> PMID:31440507
- 2310061I04Rik: 2310061I04Rik<m1Ifd>/2310061I04Rik<m1Ifd> PMID:39631040
- Msi2: Msi2<em1(IMPC)Mbp>/Msi2<em1(IMPC)Mbp>
- Ccdc88a: Ccdc88a<tm1Mat>/Ccdc88a<tm1Mat> PMID:21632933
- Egfr: Egfr<tm1Mag>/Egfr<tm1Mag> PMID:7618084
- Drd1: Drd1<tm1Stl>/Drd1<tm1Stl> PMID:7954836
- Dagla: Dagla<tm1a(EUCOMM)Wtsi>/Dagla<tm1a(EUCOMM)Wtsi>
- Sbf1: Sbf1<em1(IMPC)Mbp>/Sbf1<em1(IMPC)Mbp>
- Mcoln1: Mcoln1<tm1Sasl>/Mcoln1<tm1Sasl> PMID:17924347
- Shh: Shh<tm1Chg>/Shh<tm1Chg> PMID:8837770
- Dyrk1a: Dyrk1a<tm1Mla>/Dyrk1a<+> PMID:12192061
- Magoh: Magoh<Mos2>/Magoh<+> PMID:20364144; Magoh<Gt(AG0150)Wtsi>/Magoh<+> PMID:20364144; Magoh<Gt(AT0027)Wtsi>/Magoh<+> PMID:20364144; 1 more
- Tnfrsf11b: Tnfrsf11b<em1(IMPC)Mbp>/Tnfrsf11b<em1(IMPC)Mbp>
- Disc1: Disc1<Rgsc1393>/Disc1<Rgsc1393> PMID:17481393; Disc1<Rgsc1393>/Disc1<+> PMID:17481393; Disc1<Rgsc1390>/Disc1<Rgsc1390> PMID:17481393; 1 more
- Cplane1: Cplane1<b2b012Clo>/Cplane1<b2b012Clo> PMID:25877302
- Vcl: Vcl<tm1Eda>/Vcl<tm1Eda> PMID:9486805
- Clp1: Clp1<tm1.1Pngr>/Clp1<tm1.1Pngr> PMID:24766809
- Otx1: Otx1<tm3(OTX2)Asim>/Otx1<tm3(OTX2)Asim> PMID:10068635; Otx1<tm1Asim>/Otx1<tm1Asim> PMID:10068635; Otx1<tm2(otd)Asim>/Otx1<tm2(otd)Asim> PMID:9521907
- Ncald (neurocalcin delta): Ncald<tm1.1(KOMP)Vlcg>/Ncald<tm1.1(KOMP)Vlcg> PMID:30853885
- Gcm2: Gcm2<tm1Hoso>/Gcm2<tm1Hoso> PMID:21765423
- Katnb1: Katnb1<tm1a(EUCOMM)Hmgu>/Katnb1<tm1a(EUCOMM)Hmgu> PMID:25521379
- Kif14: Kif14<tm1Tskk>/Kif14<tm1Tskk> PMID:23308235
- Cav1: Cav1<tm1Mls>/Cav1<tm1Mls> PMID:16750274
- Chsy1: Chsy1<em1(IMPC)Mbp>/Chsy1<em1(IMPC)Mbp>
- Rnf112: Rnf112<tm1(KOMP)Vlcg>/Rnf112<tm1(KOMP)Vlcg> PMID:26212327
- Nlgn3 (neuroligin 3): Nlgn3<tm1Bros>/Nlgn3<tm1Bros> PMID:19243448
- Top2b: Top2b<tm2.1Jcw>/Top2b<tm2.1Jcw> PMID:12773624
- Prkab1: Prkab1<Gt(RRR454)Byg>/Prkab1<Gt(RRR454)Byg> PMID:19217427
- Mapk6: Mapk6<em1(IMPC)Mbp>/Mapk6<+>
- Esr2: Esr2<tm1Unc>/Esr2<tm1Unc> PMID:11226319
- Chd7: Chd7<Gt(XK403)Byg>/Chd7<+> PMID:29168327; Chd7<Gt(S20-7E1)Sor>/Chd7<+> PMID:19279158
- Eif4e2: Eif4e2<tm1.1Nso>/Eif4e2<tm1.1Nso> PMID:22751931
- Mir124a-1hg: Mir124a-1hg<tm1Tfur>/Mir124a-1hg<tm1Tfur> PMID:21857657
- Kif1b: Kif1b<tm1Noh>/Kif1b<tm1Noh> PMID:11389829
- Syngap1: Syngap1<tm1Rlh>/Syngap1<tm1Rlh> PMID:12598599
- Itsn1: Itsn1<Gt(pT1ATGBetageo)1Ruiz>/Itsn1<Gt(pT1ATGBetageo)1Ruiz> PMID:23447614
- Mcph1: Mcph1<tm1.1Zqw>/Mcph1<tm1.1Zqw> PMID:21947081
- Arfgef1: Arfgef1<Gt(CSH465)Byg>/Arfgef1<Gt(CSH465)Byg> PMID:28414797
- Hap1: Hap1<tm1Hay>/Hap1<tm1Hay> PMID:11971876
- Otc: Otc<spf>/Y PMID:9630607
- Tubg1: Tubg1<tm2.1Ics>/Tubg1<+> PMID:31086189
- Rb1: Rb1<tm1Brd>/Rb1<tm1Brd> PMID:1406932
- Camsap2: Camsap2<tm1Ltm>/Camsap2<tm1Ltm> PMID:30190432
- Dnajc30: Dnajc30<tm1(KOMP)Vlcg>/Dnajc30<tm1(KOMP)Vlcg> PMID:30318146
- Tcf20: Tcf20<em1Jwji>/Tcf20<em1Jwji> PMID:32510763
- Atxn7: Atxn7<tm1Hzo>/Atxn7<+> PMID:12575948
- Plaa: Plaa<em1Pmi>/Plaa<em1Pmi> PMID:28413018
- Cdk5rap2: Cdk5rap2<an>/Cdk5rap2<an> PMID:20460369
- Taar3 (trace amine-associated receptor 3): Taar3<em1(IMPC)Mbp>/Taar3<em1(IMPC)Mbp>
- Myt1l: Myt1l<em1Jdd>/Myt1l<+> PMID:34614421
- Thap1: Thap1<tm1.1Meeh>/Thap1<+> PMID:26376866; Thap1<tm1.2Meeh>/Thap1<tm1.2Meeh> PMID:26376866; Thap1<tm1.2Meeh>/Thap1<+> PMID:26376866; 1 more
- Htt: Htt<tm1.1Pfs>/Htt<+> PMID:10196365; Htt<tm2.1Pfs>/Htt<+> PMID:10196365
- Scn1a: Scn1a<tm1Kzy>/Scn1a<tm1Kzy> PMID:17537961
- Akt3: Akt3<tm1Mbb>/Akt3<tm1Mbb> PMID:15713641; Akt3<tm1Hem>/Akt3<tm1Hem> PMID:15930105; Akt3<tm1Mbb>/Akt3<tm1Mbb> PMID:28467426; 1 more
- Lmnb1: Lmnb1<tm2Sgy>/Lmnb1<tm2Sgy> PMID:23650370
- Ube3b: Ube3b<Gt(RRJ142)Byg>/Ube3b<Gt(RRJ142)Byg> PMID:23200864
- Pcm1: Pcm1<tm1Asaw>/Pcm1<+> PMID:25697395
- Kidins220: Kidins220<tm1.2Fces>/Kidins220<tm1.2Fces> PMID:22048155
- Gpc1: Gpc1<em1(IMPC)Mbp>/Gpc1<em1(IMPC)Mbp>
- Fmo5 (flavin containing monooxygenase 5): Fmo5<em1(IMPC)Mbp>/Fmo5<em1(IMPC)Mbp>
- Clcn3: Clcn3<tm1Tjj>/Clcn3<tm1Tjj> PMID:11182090
- Pdcd6ip: Pdcd6ip<tm1.2Adz>/Pdcd6ip<tm1.2Adz> PMID:27336173; Pdcd6ip<em1(IMPC)Mbp>/Pdcd6ip<em1(IMPC)Mbp>
- Kat6b: Kat6b<Gt(pKC199)1Pgr>/Kat6b<Gt(pKC199)1Pgr> PMID:10821753
- Dst: Dst<Gt(E182H05)Wrst>/Dst<Gt(E182H05)Wrst> PMID:25195653
- Ncam1: Ncam1<tm1Cgn>/Ncam1<tm1Cgn> PMID:8107803
- Rtn4rl2: Rtn4rl2<em1(IMPC)Mbp>/Rtn4rl2<em1(IMPC)Mbp>
- Atp6v0a1: Atp6v0a1<em2Hisa>/Atp6v0a1<em2Hisa> PMID:33833240
- Zic2: Zic2<tm1Jaru>/Zic2<+> PMID:22355535
- Itpr1: Itpr1<tm1Tno>/Itpr1<tm1Tno> PMID:8538767
- Trim71: Trim71<Gt(XA144)Byg>/Trim71<Gt(XA144)Byg> PMID:19098426
- Aifm1: Aifm1<tm2.1Pngr>/Y PMID:16788063; Aifm1<tm2.1Pngr>/Aifm1<tm2.1Pngr> PMID:16788063
- Wbp11: Wbp11<em1Gcha>/Wbp11<+> PMID:33276377
- Svbp: Svbp<em1Mjom>/Svbp<em1Mjom> PMID:31363758
- Zfp521: Zfp521<tm1Nohk>/Zfp521<tm1Nohk> PMID:24676388
- Aatk: Aatk<tm1Shhi>/Aatk<tm1Shhi> PMID:22573681
- Lamc1 (laminin, gamma 1): Lamc1<tm1Umr>/Lamc1<tm1Umr> PMID:12122064
- Grhl2: Grhl2<clft3>/Grhl2<clft3> PMID:21515572
- Pbx1: Pbx1<em1Dunw>/Pbx1<em1Dunw> PMID:31625560
- Wls: Wls<em1Jgg>/Wls<em1Jgg> PMID:34587386; Wls<em2Jgg>/Wls<em2Jgg> PMID:34587386
- Matcap1: Matcap1<em1Nki>/Matcap1<em1Nki> PMID:35482892
- Pdzd8: Pdzd8<tm1b(EUCOMM)Wtsi>/Pdzd8<tm1b(EUCOMM)Wtsi> PMID:35227461
- Ppp1r9b (protein phosphatase 1, regulatory subunit 9B): Ppp1r9b<tm1Jfe>/Ppp1r9b<tm1Jfe> PMID:10922077
- Ppt1: Ppt1<tm1Hof>/Ppt1<tm1Hof> PMID:11717424
- Cul3: Cul3<em1Limi>/Cul3<+> PMID:33727673
- Cep55 (centrosomal protein 55): Cep55<tm1a(EUCOMM)Hmgu>/Cep55<tm1a(EUCOMM)Hmgu> PMID:32269212
- Mplkip: Mplkip<em2Nimo>/Mplkip<em2Nimo> PMID:37369199
- Arhgef2: Arhgef2<Gt(IST13976A8)Tigm>/Arhgef2<Gt(IST13976A8)Tigm> PMID:28453519; Arhgef2<em1(IMPC)Mbp>/Arhgef2<em1(IMPC)Mbp>
- Wdr62: Wdr62<tm1.1Jfch>/Wdr62<tm1.1Jfch> PMID:31197141
- Grik5: Grik5<em1(IMPC)Mbp>/Grik5<em1(IMPC)Mbp>
- Nav1: Nav1<em1(IMPC)Mbp>/Nav1<em1(IMPC)Mbp>
- Sox4: Sox4<em1(IMPC)Mbp>/Sox4<+>
- Bdnf: Bdnf<tm1Gdy>/Bdnf<tm1Gdy> PMID:7746324
- Arhgap33: Arhgap33<tm1.1Wbm>/Arhgap33<tm1.1Wbm> PMID:22810622
- Camsap1 (calmodulin regulated spectrin-associated protein 1): Camsap1<tm1Wem>/Camsap1<tm1Wem> PMID:32839317
- Lmx1a: Lmx1a<dr-10J>/Lmx1a<dr-10J>
- Adcy3 (adenylate cyclase 3): Adcy3<tm1Drs>/Adcy3<tm1Drs> PMID:26868444
- Ptpn6: Ptpn6<me>/Ptpn6<me> PMID:11745639
- Ranbp1 (RAN binding protein 1): Ranbp1<Gt(S17-6E1)1.1Sor>/Ranbp1<Gt(S17-6E1)1.1Sor> PMID:25452572
- Dusp8: Dusp8<em1(IMPC)Mbp>/Dusp8<em1(IMPC)Mbp>
- Pcnt (pericentrin (kendrin)): Pcnt<Gt(RRU388)Byg>/Pcnt<Gt(RRU388)Byg> PMID:25220058
- Fgfr2: Fgfr2<m1Sgg>/Fgfr2<m1Sgg> PMID:20503384
- Atf2: Atf2<tm1Glm>/Atf2<tm1Glm> PMID:8538792
- Nlgn4l: Nlgn4l<Gt(XST093)Byg>/Nlgn4l<Gt(XST093)Byg> PMID:18227507
- Eif4h: Eif4h<Gt(Ex279)Byg>/Eif4h<Gt(Ex279)Byg> PMID:22234171
- Pdpk1: Pdpk1<tm1Dral>/Pdpk1<tm1Dral> PMID:18347057
- Smpd1 (sphingomyelin phosphodiesterase 1, acid lysosomal): Smpd1<tm1Esc>/Smpd1<tm1Esc> PMID:7670466
- Zfp423: Zfp423<tm1.2Ngc>/Zfp423<tm1.2Ngc> PMID:16943432
- Kif6: Kif6<em1(IMPC)Ccpcz>/Kif6<em1(IMPC)Ccpcz>
- Gpt2 (glutamic pyruvate transaminase (alanine aminotransferase) 2): Gpt2<tm1a(KOMP)Wtsi>/Gpt2<tm1a(KOMP)Wtsi> PMID:27601654
- Lmnb2 (lamin B2): Lmnb2<tm1Ccof>/Lmnb2<tm1Ccof> PMID:20145110
- Id4: Id4<tm1Mais>/Id4<tm1Mais> PMID:15469968; Id4<tm1Fsky>/Id4<tm1Fsky> PMID:15882580
- Chmp1a: Chmp1a<Gt(XC472)Byg>/Chmp1a<Gt(XC472)Byg> PMID:30044992
- Gnptab: Gnptab<nym>/Gnptab<nym> PMID:25107912
- Ppard: Ppard<tm1Jps>/Ppard<tm1Jps> PMID:10866668
- Nde1 (nudE neurodevelopment protein 1): Nde1<tm1Caw>/Nde1<tm1Caw> PMID:15473967
- Patz1 (POZ (BTB) and AT hook containing zinc finger 1): Patz1<tm1Pchi>/Patz1<tm1Pchi> PMID:22886576
- Pogz (pogo transposable element with ZNF domain): Pogz<em1Tnkw>/Pogz<+> PMID:32103003
- Aspm (abnormal spindle microtubule assembly): Aspm<Gt(AA0137)Wtsi>/Aspm<Gt(AA0137)Wtsi> PMID:20823249
- Lhcgr: Lhcgr<tm1(KOMP)Vlcg>/Lhcgr<tm1(KOMP)Vlcg>
- Kif5c: Kif5c<tm1Noh>/Kif5c<tm1Noh> PMID:10964943
- Fbxo45: Fbxo45<tm1Kei>/Fbxo45<tm1Kei> PMID:19398581
- Sema3a: Sema3a<tm1Mcf>/Sema3a<tm1Mcf> PMID:8849723
- Arx: Arx<tm1Kki>/Y PMID:12379852; Arx<tm2Kki>/Y PMID:19605412
- Trappc9: Trappc9<em1Xyli>/Trappc9<em1Xyli> PMID:33208359; Trappc9<tm1a(EUCOMM)Wtsi>/Trappc9<tm1a(EUCOMM)Wtsi> PMID:32877400
- Zfp24: Zfp24<hmcns>/Zfp24<hmcns> PMID:20080941
- Marcks: Marcks<tm1Pjb>/Marcks<tm1Pjb> PMID:7862670
- Phgdh: Phgdh<tm1.1Shfu>/Phgdh<tm1.1Shfu> PMID:14645240
- Rere (arginine glutamic acid dipeptide (RE) repeats): Rere<eyes3>/Rere<om> PMID:23451234
- Atr (ataxia telangiectasia and Rad3 related): Atr<tm1Ofc>/Atr<tm1Ofc> PMID:19620979
- Zbtb16: Zbtb16<em1(IMPC)Mbp>/Zbtb16<em1(IMPC)Mbp>
- Pnkp: Pnkp<tm1Pmc>/Pnkp<tm1Pmc> PMID:26290337
- Tle3: Tle3<em1(IMPC)Mbp>/Tle3<em1(IMPC)Mbp>
- Thoc2: Thoc2<em1Gecz>/Y PMID:38331934
- Id3: Id3<em1(IMPC)Mbp>/Id3<em1(IMPC)Mbp>
- Slc9a6: Slc9a6<tm1Dgen>/Y PMID:29349289
- Nipbl: Nipbl<Gt(RRS564)Byg>/Nipbl<+> PMID:19763162
- Serping1: Serping1<em1(IMPC)Mbp>/Serping1<em1(IMPC)Mbp>
- Trp53 (transformation related protein 53): Trp53<tm1.1Manf>/Trp53<tm1.1Manf> PMID:24013501
- Ccdc124: Ccdc124<tm1b(KOMP)Wtsi>/Ccdc124<tm1b(KOMP)Wtsi>
- Mir199a-2: Mir199a-2<tm1Kinn>/Mir199a-2<tm1Kinn> PMID:26344767
- Nr2e1: Nr2e1<frc>/Nr2e1<frc> PMID:11997145; Nr2e1<tm1Gsc>/Nr2e1<tm1Gsc> PMID:9394001
- Tbr1: Tbr1<tm1Jlr>/Tbr1<tm1Jlr> PMID:9883721
- Bhlhe22: Bhlhe22<tm1Gan>/Bhlhe22<tm1Gan> PMID:18957218
- Igf2bp1: Igf2bp1<Gt(OST33739)Lex>/Igf2bp1<Gt(OST33739)Lex> PMID:24192035
- Sox11: Sox11<tm1.2Llei>/Sox11<tm1.2Llei> PMID:23483698
- Marcksl1: Marcksl1<tm1Stl>/Marcksl1<tm1Stl> PMID:8700893
- Lrrc4b: Lrrc4b<tm1Lex>/Lrrc4b<tm1Lex> PMID:31166939

Further genes annotated to more specific terms (123):
- 31bex
- 7a6ex
- Akap13 (A kinase anchor protein 13)
- App (amyloid beta precursor protein)
- Arid1a (AT-rich interaction domain 1A)
- Arnt (aryl hydrocarbon receptor nuclear translocator)
- Ass1 (argininosuccinate synthetase 1)
- Atxn1 (ataxin 1)
- Axin1 (axin 1)
- B4galt2 (UDP-Gal:betaGlcNAc beta 1,4- galactosyltransferase, polypeptide 2)
- Bckdk (branched chain ketoacid dehydrogenase kinase)
- Cacna2d2 (calcium channel, voltage-dependent, alpha 2/delta subunit 2)
- Ccdc92 (coiled-coil domain containing 92)
- Ccnf (cyclin F)
- Cep135 (centrosomal protein 135)
- Cep63 (centrosomal protein 63)
- Cers1 (ceramide synthase 1)
- Cit (citron)
- Ckb (creatine kinase, brain)
- Cnbp (cellular nucleic acid binding protein)
- Copb2 (COPI coat complex subunit beta 2)
- Cpap (centrosome assembly and centriole elongation protein)
- Cpt1c (carnitine palmitoyltransferase 1c)
- Cripto (cripto, EGF-CFC family member)
- Csmd3 (CUB and Sushi multiple domains 3)
- Csnk2a1 (casein kinase 2, alpha 1 polypeptide)
- Ctnnb1 (catenin beta 1)
- Ctsf (cathepsin F)
- Cycs (cytochrome c, somatic)
- Cyp27a1 (cytochrome P450, family 27, subfamily a, polypeptide 1)
- Dedd (death effector domain-containing)
- Dkk1 (dickkopf WNT signaling pathway inhibitor 1)
- Dync2i1 (dynein 2 intermediate chain 1)
- Dync2i2 (dynein 2 intermediate chain 2)
- Dync2li1 (dynein cytoplasmic 2 light intermediate chain 1)
- Eef1d (eukaryotic translation elongation factor 1 delta)
- Emx1 (empty spiracles homeobox 1)
- En1 (engrailed 1)
- Erf (Ets2 repressor factor)
- Fbxo41 (F-box protein 41)
- Foxg1 (forkhead box G1)
- Ghr (growth hormone receptor)
- Gkn2 (gastrokine 2)
- Gnpat (glyceronephosphate O-acyltransferase)
- Grn (granulin)
- Hdac2 (histone deacetylase 2)
- Hesx1 (homeobox gene expressed in ES cells)
- Hfe (homeostatic iron regulator)
- Hgs (HGF-regulated tyrosine kinase substrate)
- Hhex (hematopoietically expressed homeobox)
- Hsd17b2 (hydroxysteroid (17-beta) dehydrogenase 2)
- Hsd17b7 (hydroxysteroid (17-beta) dehydrogenase 7)
- Hspa5 (heat shock protein family A (Hsp70) member 5)
- Kif20b (kinesin family member 20B)
- Kifbp (kinesin family binding protein)
- Lama2 (laminin, alpha 2)
- Lhx2 (LIM homeobox protein 2)
- Lias (lipoic acid synthetase)
- Lrp6 (low density lipoprotein receptor-related protein 6)
- Mbd1 (methyl-CpG binding domain protein 1)
- Mboat7 (membrane bound O-acyltransferase domain containing 7)
- Minpp1 (multiple inositol polyphosphate histidine phosphatase 1)
- Mtor (mechanistic target of rapamycin kinase)
- Ncaph2 (non-SMC condensin II complex, subunit H2)
- Negr1 (neuronal growth regulator 1)
- Nrdc (nardilysin convertase)
- Ogt (O-linked N-acetylglucosamine (GlcNAc) transferase (UDP-N-acetylglucosamine:polypeptide-N-acetylglucosaminyl transferase))
- Otx2 (orthodenticle homeobox 2)
- Pah (phenylalanine hydroxylase)
- Pak1ip1 (PAK1 interacting protein 1)
- Peli1 (pellino 1)
- Pfdn5 (prefoldin 5)
- Pgap1 (post-GPI attachment to proteins 1)
- Pign (phosphatidylinositol glycan anchor biosynthesis, class N)
- Pikfyve (phosphoinositide kinase, FYVE type zinc finger containing)
- Plppr4 (phospholipid phosphatase related 4)
- Pole4 (polymerase (DNA-directed), epsilon 4 (p12 subunit))
- Ppil1 (peptidylprolyl isomerase (cyclophilin)-like 1)
- Ppt2 (palmitoyl-protein thioesterase 2)
- Pqbp1 (polyglutamine binding protein 1)
- Rabl2 (RAB, member RAS oncogene family-like 2)
- Rax (retina and anterior neural fold homeobox)
- Rbfox3 (RNA binding protein, fox-1 homolog (C. elegans) 3)
- Rnf10 (ring finger protein 10)
- Rspo1 (R-spondin 1)
- Setd2 (SET domain containing 2)
- Sf3b4 (splicing factor 3b, subunit 4)
- Sfrp1 (secreted frizzled-related protein 1)
- Sirt1 (sirtuin 1)
- Six3 (sine oculis-related homeobox 3)
- Slc1a4 (solute carrier family 1 (glutamate/neutral amino acid transporter), member 4)
- Slc2a1 (solute carrier family 2 (facilitated glucose transporter), member 1)
- Smg9 (SMG9 nonsense mediated mRNA decay factor)
- Snord116 (small nucleolar RNA, C/D box 116 cluster)
- Snph (syntaphilin)
- Sp9 (trans-acting transcription factor 9)
- Spg11 (SPG11, spatacsin vesicle trafficking associated)
- Ssbp2 (single-stranded DNA binding protein 2)
- Ssbp3 (single-stranded DNA binding protein 3)
- Steep1 (STING1 ER exit protein 1)
- Sun1 (Sad1 and UNC84 domain containing 1)
- Syn2 (synapsin II)
- Tcf4 (transcription factor 4)
- Tcf7l1 (transcription factor 7 like 1 (T cell specific, HMG box))
- Tert (telomerase reverse transcriptase)
- Tg (thyroglobulin)
- Tkt (transketolase)
- Tmem67 (transmembrane protein 67)
- tmgc6
- Trim67 (tripartite motif-containing 67)
- Trmt10a (tRNA methyltransferase 10A)
- Ttc21b (tetratricopeptide repeat domain 21B)
- Tubb2b (tubulin, beta 2B class IIB)
- Tulp3 (TUB like protein 3)
- Ube3a (ubiquitin protein ligase E3A)
- Usp14 (ubiquitin specific peptidase 14)
- Vamp7 (vesicle-associated membrane protein 7)
- Vax1 (ventral anterior homeobox 1)
- Vcp (valosin containing protein)
- Zdhhc13 (zinc finger, DHHC domain containing 13)
- Zdhhc17 (zinc finger, DHHC domain containing 17)
- Zfp462 (zinc finger protein 462)
- Zfyve26 (zinc finger, FYVE domain containing 26)

Identifier: MP:0000774
Synonyms: micrencephaly; microencephaly; reduced brain size; small brain; smaller brain size
Parent terms: is a abnormal brain size
Child terms with annotated genes: decreased brain weight (110); decreased midbrain size (22); decreased forebrain size (47)
